Plasmodium chabaudi chabaudi: curated Gene Ontology annotations
Source: UniProt-GOA
Evidence codes: ISS sequence or structural similarity

L-ornithine transaminase activity (molecular function, GO:0004587)
- OAT (Ornithine aminotransferase): enables, ISS

RNA polymerase II CTD heptapeptide repeat kinase activity (molecular function, GO:0008353)
- CRK2 (Cyclin-dependent kinase 2 homolog): enables, ISS

protein serine kinase activity (molecular function, GO:0106310)
- CRK2: enables, ISS

cytoplasm (cellular component, GO:0005737)
- CRK2: located in, ISS
